# autosomal recessive nonsyndromic deafness 24

Organism: Xenopus laevis
Source: Alliance of Genome Resources disease annotations
Evidence codes: IEA electronic annotation

An autosomal recessive nonsyndromic deafness that is characterized by prelingual onset with severe to profound, stable hearing loss and has material basis in mutation in the RDX gene on chromosome 11q22.

Associated genes (2):
- rdx.L (radixin L homeolog): implicated via orthology, IEA based on RDX (Hsa)
- rdx.S (radixin S homeolog): implicated via orthology, IEA based on RDX (Hsa)

Identifier: DOID:0110482
Synonyms: autosomal recessive deafness 24; AUTOSOMAL RECESSIVE NONSYNDROMIC HEARING LOSS 24; DFNB24; RDX-RELATED CONDITION
Parent terms: is a autosomal recessive nonsyndromic deafness
